Organism: Danio rerio
Source: Gene Ontology annotations
Aspect: biological process
Evidence codes: ISS sequence or structural similarity

Genes annotated directly (1):
- plpp6 (phospholipid phosphatase 6): involved in, ISS

GO term: geranylgeranyl diphosphate catabolic process
The chemical reactions and pathways resulting in the breakdown of geranylgeranyl diphosphate.
Identifier: GO:1902247
Synonyms: geranylgeranyl diphosphate breakdown; geranylgeranyl diphosphate catabolism; geranylgeranyl diphosphate degradation
Parent terms: is a phospholipid catabolic process; is a terpenoid catabolic process; is a geranylgeranyl diphosphate metabolic process
